GO0042771 dna damage response signal transduction by p53 class mediator resulting in induction of apoptosis
Mus musculus, miEAA, miRWalk GO mature

microRNAs (23):
- mmu-miR-124-3p
- mmu-mir-132
- mmu-miR-132-3p
- mmu-miR-136-5p
- mmu-miR-149-5p
- mmu-miR-15a-5p
- mmu-miR-17-5p
- mmu-miR-195a-5p
- mmu-miR-199a-5p
- mmu-miR-203-3p
- mmu-miR-24-3p
- mmu-miR-26a-5p
- mmu-miR-29b-3p
- mmu-miR-30e-5p
- mmu-miR-324-3p
- mmu-miR-340-5p
- mmu-miR-34a-5p
- mmu-miR-34b-5p
- mmu-miR-449a-5p
- mmu-miR-7b-5p
- mmu-miR-9-5p
- mmu-miR-92a-3p
- mmu-miR-93-5p
